NAIF1 (nuclear apoptosis inducing factor 1)
Homo sapiens, ChEA3 tissue library, endocrine glands

Content: genes co-expressed with the factor in samples of this tissue

Co-expressed genes (300):
PRAM1 KLHL30 EGFL8 HES2 ZNF99 SLC7A14 RP13-93L13.2 RSPH10B2 TRAPPC2 RSPH10B C9orf85 SCRG1 CTD-2245F17.3 CABYR OR7D2 LY9 PNMA2 CTB-167G5.6 C2CD4A CNDP1 HSP90AB7P ZFP42 ZNF669 FLJ42102 SPINK1
RP11-557J10.3 ELP6 FGF8 ASB9 RPS26P3 L1TD1 CRLF2 MAGEB10 HSPB9 AP1M1 RNASE10 IL5RA UBBP1 MAST1 DBF4B MEI1 NUDCD2 CD33 NACA4P TMEM236 ACKR2 CTD-2179L22.1 TYRO3 SURF2 OLA1P3
SNX29P2 RP11-1081L13.3 AP000936.1 GTF2IP11 RDH5 MTND6P22 FTH1P12 RP11-643N23.1 JKAMPP1 OR4B2P HDIP1 RBM22P13 RP1-276J11.3 CTB-25J19.1 NACAP6 AC104306.4 AC135999.2 LAIR1 RP4-630J13.1 OR52S1P FEZ1 NOG CDCA4P2 CTD-2335O3.2 NANOG
AL031601.4 SLC3A1 RP3-419C19.2 DSTNP4 RP1-152L7.9 PRSS41 RP11-1315F8.2 S1PR2 FTH1P2 TMF1P1 SOCS5P4 OR6C6 OR10AA1P P2RY10BP RP11-534I8.1 CTD-2139B15.1 AC063976.7 HAUS1P3 RP11-547L9.1 OR5M11 AC083863.5 RP11-1217F2.22 OR2AF1P SNX19P1 MTND2P20
MTCO1P17 HBZ ARL2BPP4 OR10W1 RP11-166J5.1 OR2T2 SUPT20HL2 HMGB3P23 HUNK TFPT VN1R71P CTD-2311A18.1 AC110926.4 CEACAM8 ADIPOR1 RP11-444J21.2 RP11-107P7.6 PPATP1 RP11-444E17.6 TTF1 DNAJA1P4 RPL10AP1 ZNF679 RP11-81M19.1 RP11-642D6.1
KRTAP9-6 SRD5A3P1 NINJ2 PIP5K1P2 TNFRSF9 CT45A7 RP11-274B18.3 PSMA3P1 RP4-595K12.2 PRELID3BP3 RP11-74M13.4 B4GALT3 C5AR1 DUTP8 MTND4P21 KRTAP4-11 RPS4XP22 PNLIPRP1 RP11-759A9.2 WBP1LP7 R3HDM4 RP11-1195F20.7 MYCBPAP RP11-644F5.10 STYX
MRPL9P1 RPS12P2 LIPT1P1 ZNF479 ODF1 SIGLEC29P UBE2V2P2 RP11-364P2.2 SNX31 LILRA2 RAB26 SLC5A10 SLC4A1 CD200R1L RP11-220D10.1 C17orf75 MYLK3 NMT2 ITSN1 SDAD1P2 CTSL3P RPL31P12 MIA-RAB4B HBD AC068137.13
RP11-586D19.1 LGALS9B RP1-278E11.3 MTCO1P25 POM121L7P GYPC KRTAP4-7 XXBAC-BCX105G6.12 ALAS2 DEPDC4 RP11-1348G14.7 PRR5 SLC25A37 MAPK6P4 KRT8P25 CDKN2D RASSF6 GUSBP3 EPM2A GLULP3 LRRD1 AC023491.2 MDS2 RPS20P22 RPSAP2
WNT7A ABI1 HMGN2P7 AC138744.2 MTND6P7 HNRNPA3P4 CTD-2576F9.1 SYF2P2 DOCK8-AS1 NPM1P36 AC069154.4 RPL35AP3 GAGE12E RP11-136I14.3 IMMP1L CTD-2014B16.1 RP11-142L4.3 FGF4 RP5-972B16.2 RP11-577N1.2 ZRSR2P1 RP11-501C14.7 PMCHL2 TKTL1 AC145141.1
KRT18P3 SEPTIN7P5 TBXA2R WDR45BP1 RP11-748H22.1 RPL7L1P9 LAMTOR5 NRBF2P3 RPSAP60 BANF1P4 INHBE RPL36AP10 RHOXF1 RP3-497J21.1 RP11-439E19.6 DCLRE1CP1 NPM1P13 RBMXL2 CTD-2537I9.19 HSPE1P27 RP11-466C23.5 SPIC RP1-121G13.3 FGL1 NPL
RPL10P1 CT45A10 TDRD12 ACTMAP DBF4 VDAC1P10 GAPDHP36 TRIM58 ZNF470 RTP1 AC005017.2 MYO15A HOGA1 RP5-827C21.1 ALPP CD200R1 OR10AE1P FIS1 AVP CES3 PRPS1L1 LIN28A EFCAB3 RPL21P44 SPATA1
PA2G4P2 RP11-571F15.3 CYP3A4 HPGDS NPM1P17 AC015688.3 FBXL18 RENBP MTND1P11 RARS1P1 KRT18P26 GPBAR1 GTF2A2 SLC35E4 GABRA6 CTD-2370N5.3 RP11-139E19.2 PIPOX RP4-717M23.2 ADAM29 NOX4 HNRNPA1P31 ZC3HC1 NDUFV3 CEACAM4
